Organism: Saccharomyces cerevisiae S288C
Source: Saccharomyces Genome Database phenotype annotations

Genes whose perturbation gives this phenotype (1):
- SAL1 (Ca(2+)-binding ATP:ADP antiporter SAL1): null, classical genetics, bongkrekic acid inhibits ADP/ATP transport by Pet9p, causing dependence on Sal1p PMID:20141534

Phenotype: resistance to chemicals: decreased (bongkrekic acid)
Parent terms: is a resistance to chemicals: decreased
